Phenotype: embryonic cranial skeleton morphogenesis
Species: Danio rerio
Database: ZFIN single-gene phenotypes, by affected structure or process
Description: The process in which the anatomical structures of the cranial skeleton are generated and organized during the embryonic phase.
Identifier: GO:0048701
Synonyms: embryonic cranium morphogenesis
Parent terms: is a embryonic skeletal system morphogenesis; part of cranial skeletal system development
Child terms with annotated genes: embryonic neurocranium morphogenesis (12); embryonic viscerocranium morphogenesis (78)
Aspect: biological process

Genes whose perturbation gives this phenotype (27):
- bmp3 (bone morphogenetic protein 3): (disrupted) WT + MO1-bmp3 ZDB-PUB-120813-6; (disrupted) WT + MO2-bmp3 ZDB-PUB-120813-6
- bptf (bromodomain PHD finger transcription factor): (disrupted) zf195Tg + CRISPR1-bptf ZDB-PUB-170926-13
- ccdc28b (coiled-coil domain containing 28B): (disrupted) WT + MO3-ccdc28b ZDB-PUB-180223-15
- chd7 (chromodomain helicase DNA binding protein 7): (disrupted) chd7<ncu101/+> (TL) ZDB-PUB-230131-32; (disrupted) chd7<rdu1002/+> (AB) ZDB-PUB-230131-32; (disrupted) chd7<rdu1002/rdu1002> (AB) ZDB-PUB-230131-32; 1 more
- chrna1 (cholinergic receptor nicotinic alpha 1 subunit): (disrupted) chrna1<b107/b107> ZDB-PUB-120815-3
- cyp26b1 (cytochrome P450 family 26 subfamily B member 1): (disrupted) cyp26b1<ti230g/ti230g> ZDB-PUB-081022-35
- ddb1 (damage specific DNA binding protein 1): (process quality) ddb1<m863/m863> ZDB-PUB-150801-8
- disc1 (DISC1 scaffold protein): (disrupted) WT + MO1-disc1 ZDB-PUB-081114-9
- disp1 (dispatched RND transporter family member 1): (process quality) disp1<tm15a/tm15a> ZDB-PUB-091215-20
- dynlt2b (dynein light chain Tctex-type 2B): (disrupted) WT + MO1-dynlt2b + MO4-tp53 ZDB-PUB-170214-174
- fzd6 (frizzled class receptor 6): (disrupted) WT + MO2-fzd6 ZDB-PUB-151006-8; (disrupted) WT + MO3-fzd6 ZDB-PUB-151006-8
- gnptab (N-acetylglucosamine-1-phosphate transferase subunits alpha and beta): (disrupted) WT + CRISPR1-gnptab + CRISPR2-gnptab + CRISPR3-gnptab + CRISPR4-gnptab ZDB-PUB-220914-16
- lrp5 (low density lipoprotein receptor-related protein 5): (process quality) WT + MO3-lrp5 + MO4-lrp5 ZDB-PUB-150630-2; (process quality) WT + MO3-lrp5 + MO4-lrp5 + MO4-tp53 ZDB-PUB-150630-2
- lyset (lysosomal enzyme trafficking factor): (disrupted) WT + CRISPR1-tmem251 + CRISPR2-tmem251 + CRISPR3-tmem251 + CRISPR4-tmem251 ZDB-PUB-220914-16
- nectin1a (nectin cell adhesion molecule 1a): (disrupted) nectin1a<la021885Tg/la021885Tg> ZDB-PUB-210114-12
- nek1 (NIMA-related kinase 1): (disrupted) WT + MO1-nek1 ZDB-PUB-170214-152
- nolc1 (nucleolar and coiled-body phosphoprotein 1): (disrupted) WT + MO3-nolc1 ZDB-PUB-161007-1; (disrupted) WT + MO1-nolc1 + MO2-nolc1 ZDB-PUB-120202-16
- plod3 (procollagen-lysine, 2-oxoglutarate 5-dioxygenase 3): (disrupted) mgt<m503/m503> (AB) ZDB-PUB-970210-10; (disrupted) mgt<m350/m350> (AB) ZDB-PUB-970210-10; (disrupted) mgt<m635/m635> (AB) ZDB-PUB-970210-10
- pls3 (plastin 3 (T isoform)): (disrupted) zf195Tg + MO2-pls3 ZDB-PUB-131107-1
- rpl13 (ribosomal protein L13): (process quality) rpl13<upv3/upv3> ZDB-PUB-201002-24
- sec13 (SEC13 homolog, nuclear pore and COPII coat complex component): (disrupted) WT + MO2-sec13 ZDB-PUB-080826-30; (disrupted) WT + MO1-sec13 ZDB-PUB-080826-30
- smchd1 (structural maintenance of chromosomes flexible hinge domain containing 1): (decreased process quality) zf195Tg + MO1-smchd1 (AB) ZDB-PUB-170110-3; (decreased process quality) zf195Tg + CRISPR1-smchd1 (AB) ZDB-PUB-170110-3; (decreased process quality) zf195Tg + MO2-smchd1 (AB) ZDB-PUB-170110-3
- snord118a: (disrupted) snord118a<ue501/ue501>; s843Tg ZDB-PUB-200504-2
- stxbp1a (syntaxin binding protein 1a): (disrupted) stxbp1a<s3000/s3000> (WIK) ZDB-PUB-160311-4
- tp73 (tumor protein p73): (disrupted) WT + MO3-tp73 ZDB-PUB-041116-1
- vgll2a (vestigial-like family member 2a): (disrupted) WT + MO2-vgll2a ZDB-PUB-110713-55
- yap1 (Yes1 associated transcriptional regulator): (disrupted) AB + MO2-yap1 ZDB-PUB-090429-7

Further genes annotated to more specific terms (77):
- dcaf7 (ddb1 and cul4 associated factor 7)
- itga5 (integrin subunit alpha 5)
- mab21l2 (mab-21-like 2)
- sox32 (SRY-box transcription factor 32)
- gata3 (GATA binding protein 3)
- foxd3 (forkhead box D3)
- ipmkb (inositol polyphosphate multikinase b)
- bcl9 (BCL9 transcription coactivator)
- pcgf1 (polycomb group ring finger 1)
- cpsf4 (cleavage and polyadenylation specific factor 4)
- pknox1.2 (pbx/knotted 1 homeobox 1.2)
- plcb3 (phospholipase C, beta 3 (phosphatidylinositol-specific))
- polr1a (RNA polymerase I subunit A)
- sec24d (SEC24 homolog D, COPII coat complex component)
- jag1b (jagged canonical Notch ligand 1b)
- tfap2a (transcription factor AP-2 alpha)
- kdm6a (lysine demethylase 6A)
- fzd8a (frizzled class receptor 8a)
- c1ql4l (complement component 1, q subcomponent-like 4 like)
- wnt11 (wingless-type MMTV integration site family, member 11)
- boc (BOC cell adhesion associated, oncogene regulated)
- dlx4b (distal-less homeobox 4b)
- sox9a (SRY-box transcription factor 9a)
- tmem165 (transmembrane protein 165)
- wnt9a (wingless-type MMTV integration site family, member 9A)
- foxi1 (forkhead box i1)
- pdgfra (platelet-derived growth factor receptor, alpha polypeptide)
- ntn1a (netrin 1a)
- msx1b (muscle segment homeobox 1b)
- smad5 (SMAD family member 5)
- bcl11ba (BCL11 transcription factor B a)
- prdm1a (PR domain containing 1a, with ZNF domain)
- rbms3 (RNA binding motif, single stranded interacting protein)
- rnf2 (ring finger protein 2)
- dnmt1 (DNA methyltransferase 1)
- lrp4 (low density lipoprotein receptor-related protein 4)
- zic2a (zic family member 2 (odd-paired homolog, Drosophila), a)
- bmp5 (bone morphogenetic protein 5)
- foxg1a (forkhead box G1a)
- eftud2 (elongation factor Tu GTP binding domain containing 2)
- wnt3a (wingless-type MMTV integration site family, member 3A)
- phf8 (PHD finger protein 8)
- wnt5b (wingless-type MMTV integration site family, member 5b)
- cnbpa (CCHC-type zinc finger, nucleic acid binding protein a)
- selenoh (selenoprotein H)
- hmgcs1 (3-hydroxy-3-methylglutaryl-CoA synthase 1 (soluble))
- crip2 (cysteine rich protein 2)
- alx1 (ALX homeobox 1)
- colec11 (collectin subfamily member 11)
- loxl3b (lysyl oxidase like 3b)
- pkd1a (polycystic kidney disease 1a)
- jag1a (jagged canonical Notch ligand 1a)
- kmt2d (lysine methyltransferase 2D)
- edn1 (endothelin 1)
- thap11 (THAP domain containing 11)
- masp1 (MBL associated serine protease 1)
- dhrs9 (dehydrogenase/reductase 9)
- msx3 (muscle segment homeobox 3)
- kat6a (lysine acetyltransferase 6A)
- nkx3-2 (NK3 homeobox 2)
- crispld2 (cysteine rich secretory protein LCCL domain containing 2)
- dlx5a (distal-less homeobox 5a)
- wls (Wnt ligand secretion mediator)
- wnt4 (wingless-type MMTV integration site family, member 4)
- zic2b (zic family member 2 (odd-paired homolog, Drosophila) b)
- mkxa (mohawk homeobox a)
- htt (huntingtin)
- auts2a (activator of transcription and developmental regulator AUTS2 a)
- gle1 (GLE1 RNA export mediator)
- mir27a (microRNA 27a)
- msx1a (muscle segment homeobox 1a)
- caspa (caspase a)
- foxe1 (forkhead box E1)
- ip6k2a (inositol hexakisphosphate kinase 2a)
- wdr43 (WD repeat domain 43)
- tinagl1 (tubulointerstitial nephritis antigen-like 1)
- fryl (FRY like transcription coactivator)
